# astral microtubule

Organism: Homo sapiens
Source: Harmonizome dataset GO Cellular Component Annotations 2025
Set type: cellular component
Association: gene-cellular component associations from curated gene annotations
Measurement: association by literature curation

Any of the spindle microtubules that radiate in all directions from the spindle poles and are thought to contribute to the forces that separate the poles and position them in relation to the rest of the cell. (Gene Ontology, GO_0000235)

Genes (7):
CCSAP, FAM161A, KIF18A, KIF18B, MAP9, NUMA1, PAFAH1B1

Link: http://amigo.geneontology.org/amigo/term/GO:0000235
